Gene set: meiotic cell cycle
Species: Danio rerio
Database: FishEnrichr library Phenotype GeneRIF Predicted zscore
Set type: genes predicted for the term from their co-expression with genes already linked to it

Genes (90):
- elavl1a (ELAV like RNA binding protein 1a)
- vgll4l (vestigial like 4 like)
- has2 (hyaluronan synthase 2)
- fzd7b (frizzled class receptor 7b)
- irx7 (iroquois homeobox 7)
- tp53 (tumor protein p53)
- hdac1 (histone deacetylase 1)
- ddx39ab (DExD-box helicase 39Ab)
- chd7 (chromodomain helicase DNA binding protein 7)
- snai1a (snail family zinc finger 1a)
- esco2 (establishment of sister chromatid cohesion N-acetyltransferase 2)
- mapk14a (mitogen-activated protein kinase 14a)
- id1 (inhibitor of DNA binding 1, HLH protein)
- sae1 (SUMO1 activating enzyme subunit 1)
- rac1a (Rac family small GTPase 1a)
- her11 (hairy-related 11)
- fbl (fibrillarin rRNA 2'-O-methyltransferase)
- arf5 (ADP-ribosylation factor 5)
- ptpn11a (protein tyrosine phosphatase non-receptor type 11a)
- mych (myelocytomatosis oncogene homolog)
- desi2 (desumoylating isopeptidase 2)
- sox3 (SRY-box transcription factor 3)
- tbx16 (T-box transcription factor 16)
- her5 (hairy-related 5)
- hcfc1a (host cell factor C1a)
- cdc6 (cell division cycle 6 homolog (S. cerevisiae))
- elavl2 (ELAV like RNA binding protein 2)
- pnn (pinin, desmosome associated protein)
- etv5b (ETS variant transcription factor 5b)
- rrm2 (ribonucleotide reductase M2 polypeptide)
- aurkb (aurora kinase B)
- dkc1 (dyskerin pseudouridine synthase 1)
- vrtn (vertebrae development associated)
- sall4 (spalt-like transcription factor 4)
- sfrp1a (secreted frizzled-related protein 1a)
- prmt6 (protein arginine methyltransferase 6)
- apela (apelin receptor early endogenous ligand)
- med10 (mediator complex subunit 10)
- nipblb (NIPBL cohesin loading factor b)
- gdf3 (growth differentiation factor 3)
- dvl2 (dishevelled segment polarity protein 2)
- ssrp1a (structure specific recognition protein 1a)
- kif7 (kinesin family member 7)
- unga (uracil DNA glycosylase a)
- etv4 (ETS variant transcription factor 4)
- aurka (aurora kinase A)
- cfdp1 (chromatin remodeling protein CFDP1)
- pbx4 (pre-B-cell leukemia transcription factor 4)
- stm (starmaker)
- asb11 (ankyrin repeat and SOCS box containing 11)
- eve1 (even-skipped-like1)
- snu13b (SNU13 homolog, small nuclear ribonucleoprotein b (U4/U6.U5))
- prrc1 (proline-rich coiled-coil 1)
- ctcf (CCCTC-binding factor (zinc finger protein))
- pou5f3 (POU domain, class 5, transcription factor 3)
- cdc25b (cell division cycle 25B)
- bmp15 (bone morphogenetic protein 15)
- cdt1 (chromatin licensing and DNA replication factor 1)
- foxi1 (forkhead box i1)
- ruvbl1 (RuvB-like AAA ATPase 1)
- sass6 (SAS-6 centriolar assembly protein)
- atp2b1a (ATPase plasma membrane Ca2+ transporting 1a)
- med27 (mediator complex subunit 27)
- zic2b (zic family member 2 (odd-paired homolog, Drosophila) b)
- prdm14 (PR domain containing 14)
- smarca4a (SWI/SNF related BAF chromatin remodeling complex subunit ATPase 4a)
- tdgf1 (teratocarcinoma-derived growth factor 1)
- pnrc2 (proline-rich nuclear receptor coactivator 2)
- sp1 (sp1 transcription factor)
- snw1 (SNW domain containing 1)
- ncaph (non-SMC condensin I complex, subunit H)
- nanog (nanog homeobox)
- akap12b (A-kinase anchoring protein 12b)
- cnot8 (CCR4-NOT transcription complex, subunit 8)
- tbp (TATA box binding protein)
- ttk (ttk protein kinase)
- ror2 (receptor tyrosine kinase-like orphan receptor 2)
- bmp2b (bone morphogenetic protein 2b)
- sox11b (SRY-box transcription factor 11b)
- dtl (denticleless E3 ubiquitin protein ligase adapter)
- smad5 (SMAD family member 5)
- racgap1 (Rac GTPase activating protein 1)
- brd2a (bromodomain containing 2a)
- bmp7a (bone morphogenetic protein 7a)
- uhrf1 (ubiquitin-like with PHD and ring finger domains 1)
- cxcr4a (C-X-C motif chemokine receptor 4a)
- vox (ventral homeobox)
- slc43a1a (solute carrier family 43 member 1a)
- ryk (receptor like tyrosine kinase)
- her7 (hairy and enhancer of split related-7)
